JRK (Jrk helix-turn-helix protein)
Homo sapiens, ChEA3 tissue library, upper GI

Content: genes co-expressed with the factor in samples of this tissue

Co-expressed genes (300):
FIGNL2, H2BP2, AC073135.8, CICP6, SLC25A1P5, TRIM25, CASTOR2, CCDC85C, ZNF710, CSPG4P10, RASA4CP, TPSB2, H3-7, SLC45A4, SACK1F, RP11-10G12.2, SPATA31H1, ACKR5, NEURL4, FBXL13, AKAP5, H2AC7, PSD4, ZNF337, ALPK3,
ZNF57, MRPL46, C20orf204, MNT, DNASE1L2, TFCP2L1, CH17-60O17.7, H2BP1, CTC-281F24.5, FTCDNL1, MMP24OS, RP5-875O13.7, ABC13-47488600E17.1, ARRB1, RP11-152F13.13, UNC119B, IGHG4, CSNK1G1, TNFRSF17, ZNF209P, NUDT19P5, CTB-187L3.1, RP11-341D18.5, LONRF2P2, GTF2IP3,
IGHV3OR16-13, AC027612.4, RP11-505K9.4, CTC-429P9.4, RP11-259G18.1, CD48, RP11-198M15.1, AC005795.1, SYCE1, FRG1FP, DPH3P1, SYPL2, HNRNPMP1, RP11-557J10.3, WDR81, VSIG8, CEACAM3, PCDHB9, ALX3, TMPRSS6, CHFR, ZFP41, NCR3LG1, ADGRE1, FOXK1,
SEPTIN14P19, WASHC2FP, ARAP1, RP13-383K5.4, PDXK, RP1-47A17.1, DENND11, IGHD, RP11-475I24.9, CLMN, RP11-377D9.1, JADE2, FGF11, EIF2AK3, PBX2P1, TPSD1, BRI3BP, ATP5F1AP2, AC023908.1, H2BC17, RP11-274B21.3, MLEC, CARHSP1, UCHL3, ZMYND19,
ADAD2, CRTC3, IGKV1-9, HAPSTR1, UCK2, FAM91A1, CTD-2370N5.3, INSL3, HS6ST1P1, UST, KIAA1614, SSTR1, RPS10P28, NDRG2, DEXI, PVALEF, PPP1R9B, IL6STP1, SPPL2B, MBL1P, RP3-468K18.7, BP-2189O9.2, CIBAR1P1, SRP68, TMEM71,
GALNT7, LBX1, DEFB109A, XYLT1, CMTM4, PARP1P2, MTATP6P29, RP11-807E13.2, KLHL11, RPL23AP11, TATDN2P2, AC068831.11, BMS1P2, RP11-434D12.1, LY6L, AL365273.1, RP11-440I14.4, CTC-312O10.2, CAMTA2, SULT1A3, FUT4, SPDYE2, RP11-113K21.3, H2BC6, GFI1,
RP11-265D19.6, OR8B10P, STRIP1, PDXDC2P, MAST1, RPL29P23, OR2C3, RP11-23J9.7, CBR3, PRAC2, TRAJ53, RBBP4P2, MAL2, KIAA0040, MLIP, RP1-37E16.12, CEMIP, PFN1P10, HMGN2P47, GDF9, FAM25G, NIPA2P1, UOX, RP6-24A23.6, GKN3P,
IGKV1OR2-6, CH17-385C13.2, UBE2L4, RPSAP65, RP11-132M7.2, ZNF778, TTN, DEFB109D, TUBA3D, CDRT15P1, RP11-752G15.4, FAM91A3P, IGKV3OR2-268, ZNF316, NBPF7P, RP11-266K4.1, AC092835.2, SPTLC1P1, UHRF2P1, TRIM17, PRSS51, RP11-73B2.6, RBMY2CP, RBMY2DP, SPDYE18,
CCND2P1, TBC1D14, RP13-210D15.9, FAM90A12, RP11-27I1.4, KRT18P7, PHKG1P1, AC010642.2, IGHE, UBE2L2, RP11-231I13.2, UMOD, RNF2P1, H3C15, H3C14, MRPS6P2, RP11-495P10.10, AF001550.9, ULK4P2, KRT18P60, RP11-100G15.12, MUC22, AC068279.3, OR6F1, RP11-723O4.3,
SETP5, TRAJ54, TRGV2, RP11-192N10.2, SFTA3, RP11-96A1.4, TUBA3E, RP11-885B4.2, RP11-645C24.4, IGKJ1, RP11-690I21.3, HPD, MAPK13, RP5-1065J22.4, OR1H1P, PRR13P1, CPSF1P1, IGKJ2, AL450992.6, ZBTB32, MED28P7, ANTXRL, RP11-262H14.11, RP11-403P17.5, AC007272.3,
IGKJ4, AC114737.3, RP11-403I13.9, RP11-69H7.2, AP005242.1, CYP4A26P, TSSK1B, RP11-84A14.6, AC003958.1, KRT41P, CTD-2285G11.1, NBPF5P, RP11-58C22.1, RP11-141C7.5, PAOX, DUXAP8, CTD-2547E10.6, ACOT6, AQP2, CDRT15, HNRNPA1P7, RP11-702H23.2, RP11-1036E20.7, AC004381.8, RP11-55J15.2,
PPP1R2P1, RP11-392E22.5, OOSP1, WHR1B, SIGLEC22P, GPR79P, OR52V1P, AGAP13P, CLDN34, GRIFIN, CSPG4P13, TRBV27, RP11-23J9.6, RP11-274B21.13, RP3-511B24.5, ST3GAL1P1, PDZK1P1, TMSB4XP6, RBMY2BP, PCBP2P1, RP11-15B24.3, RP11-369J21.13, OR6E1P, DPPA2P4, OR8T1P
